Organism: Homo sapiens
Source: Enrichr library huMAP
Set type: proteins that physically interact with the named protein or belong to its complex
Resource: http://proteincomplexes.org/

Genes (36):
MRPL10, MRPL11, MRPL12, MRPL13, MRPL14, MRPL17, MRPL19, MRPL2, MRPL20, MRPL21, MRPL22, MRPL24, MRPL27, MRPL28, MRPL3, MRPL30, MRPL32, MRPL33, MRPL34, MRPL35, MRPL38, MRPL4, MRPL41, MRPL43, MRPL46,
MRPL47, MRPL48, MRPL50, MRPL51, MRPL53, MRPL54, MRPL55, MRPL57, MRPL58, MRPL9, MRPS18A

Gene set: MRPL37
